GO term: cellular response to fructose stimulus
Species: Gallus gallus
Database: Gene Ontology annotations
Description: Any process that results in a change in state or activity of a cell (in terms of movement, secretion, enzyme production, gene expression, etc.) as a result of a fructose stimulus.
Identifier: GO:0071332
Parent terms: is a response to fructose; is a cellular response to hexose stimulus
Aspect: biological process
Evidence codes: IEA electronic annotation

Genes annotated directly (1):
- SLC2A5 (solute carrier family 2 member 5): involved in, IEA
